BRCA1-B complex
Drosophila melanogaster, Gene Ontology annotations

A protein complex that contains the BRCA1-BARD1 heterodimer, BACH1 and TopBP1, and binds to DNA during S phase at DNA damage sites.

Identifier: GO:0070532
Parent terms: is a nuclear protein-containing complex
Aspect: cellular component
Evidence codes: IBA biological aspect of ancestor

Genes annotated directly (1):
- mus101 (mutagen-sensitive 101): part of, IBA
